CD83 (Homo sapiens): relations recorded in MSigDB transcription factor motif sets

CD83 has its expression controlled by FOXO4; RELA; TCF3; TFAP2A; TFAP2C.